Gene list: mRNA export from nucleus (GO:0006406)
Species: Caenorhabditis elegans
Database: WormEnrichr library GO Biological Process 2018
Set type: genes annotated to a Gene Ontology biological process

Genes (12):
thoc-5, npp-5, thoc-3, rpb-4, nxf-1, npp-13, ncbp-1, thoc-1, C27F2.10, thoc-2, npp-2, nxf-2
